Gene set: MEF2A
Species: Homo sapiens
Database: Harmonizome dataset NURSA Protein-Protein Interactions
Description: myocyte enhancer factor 2A. The protein encoded by this gene is a DNA-binding transcription factor that activates many muscle-specific, growth factor-induced, and stress-induced genes. The encoded protein can act as a homodimer or as a heterodimer and is involved in several cellular processes, including muscle development, neuronal differentiation, cell growth control, and apoptosis. Defects in this gene could be a cause of autosomal dominant coronary artery disease 1 with myocardial infarction (ADCAD1). Several transcript variants encoding different isoforms have been found for this gene.[provided by RefSeq, Jan 2010] (NCBI Entrez Gene Database, 4205)
Link: http://www.ncbi.nlm.nih.gov/gene/4205
Set type: interacting protein
Association: protein-protein associations by co-occurrence of proteins in complexes recovered using IP-MS
Measurement: protein complex by immuno-precipitation followed by mass spectrometry

Genes (6):
ACLY, INF2, SRA1, ANLN, ACTA2, MEF2D
